Set: Ovarian Clear Cell Adenocarcinoma
Species: Homo sapiens
Database: Enrichr library DisGeNET
Set type: genes associated with a disease
Resource: https://www.disgenet.org

Genes (19):
- IL6ST (interleukin 6 cytokine family signal transducer)
- ESR1 (estrogen receptor 1)
- WT1-AS (WT1 antisense RNA)
- MET (MET proto-oncogene, receptor tyrosine kinase)
- HNF1B (HNF1 homeobox B)
- IGFBP1 (insulin like growth factor binding protein 1)
- ARID1A (AT-rich interaction domain 1A)
- PIK3CA (phosphatidylinositol-4,5-bisphosphate 3-kinase catalytic subunit alpha)
- TP53 (tumor protein p53)
- SFRP5 (secreted frizzled related protein 5)
- IL6 (interleukin 6)
- STAT3 (signal transducer and activator of transcription 3)
- ANXA4 (annexin A4)
- SCGB3A1 (secretoglobin family 3A member 1)
- OTUD4 (OTU deubiquitinase 4)
- BARD1 (BRCA1 associated RING domain 1)
- PTHLH (parathyroid hormone like hormone)
- SESN2 (sestrin 2)
- NEU3 (neuraminidase 3)
